# Fenethazine H1-Antihistamine Action

Organism: Mus musculus
Source: SMPDB, Enrichment Map gene sets
Note: members projected from human orthologs

Genes (8):
- Hrh1 (histamine receptor H1)
- Plcb1 (phospholipase C, beta 1)
- Gng2 (guanine nucleotide binding protein (G protein), gamma 2)
- Itpr1 (inositol 1,4,5-trisphosphate receptor 1)
- Gnb1 (guanine nucleotide binding protein (G protein), beta 1)
- Nfkb1 (nuclear factor of kappa light polypeptide gene enhancer in B cells 1, p105)
- Prkcb (protein kinase C, beta)
- Gnaq (guanine nucleotide binding protein, alpha q polypeptide)

Identifier: SMP0059707
